Relations of Homo sapiens CNRIP1 in MSigDB transcription factor motif sets, through Pathway Commons

CNRIP1 has its expression controlled by ETS2; STAT5B.